Organism: Mus musculus
Source: Alliance of Genome Resources disease annotations
Evidence codes: IEA electronic annotation

Associated genes (1):
- Msx2 (msh homeobox 2): implicated via orthology, IEA based on MSX2 (Hsa)

Disease: craniosynostosis 2
A craniosynostosis characterized by a highly variable craniosynostosis with frontal bossing, turribrachycephaly and cloverleaf skull anomaly that has material basis in heterozygous mutation in the MSX2 gene on chromosome 5q35.
Identifier: DOID:0061009
Synonyms: craniosynostosis, Boston-type; craniosynostosis, type 2; craniosynostosis, Warman-type; CRS2; CSB; Warman-Mulliken-Hayward syndrome
Parent terms: is a autosomal dominant disease; is a visual epilepsy; is a syndrome; is a craniosynostosis
